Organism: Homo sapiens
Source: Enrichr library MAGMA Drugs and Diseases
Set type: genes mapped to variants associated with a trait
Resource: https://github.com/nybell/drugsets/tree/main/DATA/GENESETS

Genes (12):
- CYP3A7 (cytochrome P450 family 3 subfamily A member 7)
- CYP2D6 (cytochrome P450 family 2 subfamily D member 6 (gene/pseudogene))
- CYP2B6 (cytochrome P450 family 2 subfamily B member 6)
- CYP2C9 (cytochrome P450 family 2 subfamily C member 9)
- TFAP2A (transcription factor AP-2 alpha)
- AKT1 (AKT serine/threonine kinase 1)
- TLR4 (toll like receptor 4)
- ABCB1 (ATP binding cassette subfamily B member 1)
- CYP3A4 (cytochrome P450 family 3 subfamily A member 4)
- CYP2C19 (cytochrome P450 family 2 subfamily C member 19)
- CYP1A2 (cytochrome P450 family 1 subfamily A member 2)
- IL6 (interleukin 6)

Set: Nelfinavir
